Signature: Leukemia_Wlodarski08_11genes
Species: Homo sapiens
Database: GeneSigDB
Description: Table 4 Confirmation of Array Results Based on Expected Gene Expression in Effector CTL (CD8+CD57+)
Tissue: Leukemia
Study organism: Human
Platform: affy_U133Plus2
Source paper: PMID 18086899, Table41

Genes (8):
- B3GAT1 (beta-1,3-glucuronyltransferase 1)
- BCL2 (BCL2 apoptosis regulator)
- CCR7 (C-C motif chemokine receptor 7)
- CD28 (CD28 molecule)
- CD38 (CD38 molecule)
- GZMB (granzyme B)
- IL7R (interleukin 7 receptor)
- PRSS23 (serine protease 23)
